Transcription factor: MSANTD1 (Myb/SANT DNA binding domain containing 1)
Species: Homo sapiens
Database: ChEA3 tissue library, other lower GI
Content: genes co-expressed with the factor in samples of this tissue

Co-expressed genes (300):
RAB4B SPMIP8 SLC36A2 RIMS2 SAMD10 E4F1 LARP1B ERICH1 TANGO2 MRI1 URAHP DBF4B TRIM73 ZNF791 YJU2B PHYHD1 COQ4 EFCAB11 CACNA1A ARHGAP8 ZFP42 PPP1R13L NPIPB3 RP11-270M14.1 ORC6
CDK11A MRNIP DLX5 CFAP97D1 CREG2 CABYR POLA2 SNIP1 NHERF2 TMEM88 HOXB7 ZMYND8 RP11-49K24.6 RP11-717K11.2 AK7 LRTOMT C1orf35 LTBR VSIG1 TMEM134 CFAP251 FO538757.2 NDUFV3 BCRP3 SYAP1
LRRC69 RAD9A AC111200.2 ZDHHC24 SPACA7 METTL21A SPRYD4 AC019109.1 RASEF PHACTR4 POLR2J3 ZNF70 YIPF4 FABP5P1 ICAM4 IGHMBP2 VCF1 CIAO3 MTCO2P22 C19orf53 HOXB5 TMEM266 CCDC24 C1orf167 MIF
SPATA31C1 PIDD1 GDPGP1 ANKRD37 KLHDC9 DRC1 LRRD1 LIMS4 RASGRP3 EIF3CL AHI1 TADA2A CMTM7 ATP5F1E ZBBX CTD-2521M24.4 HOXB8 HYPK ZRSR2 ICA1 COX17 ODAD4 DYNC2I1 PYCR3 ARHGEF35
WDR31 DPPA4 SVIP SURF6 CAPS ASB18 CICP27 MORN3 CDK11B POU5F1B MAGIX PERM1 ATP5F1D RP11-124D2.7 ZNF583 SMIM22 MRPL41 UPF2 AC004019.10 EME1 PCDHB1 RPL32P3 CFAP276 XRRA1 ZNF500
DYNC1I2 CITED4 CCDC174 DUSP23 POLR1C EGR4 CDK2AP2 CRIP2 PRR34 AL928654.7 DNAJB13 CABP4 EIF3J TMEM80 TSACC CAPN10 ATP5ME LRWD1 CFAP221 OXLD1 DDX27 GGA1 CA5A NFIC DNAI2
GPAA1P1 HMGB1P39 RINL EMX2 HNRNPM NUBPL ZNF600 GCNA PGBD4 CFAP65 SNRNP35 KIF22 STPG1 PAX2 ZNF556 SLC35E3 KRTCAP3 CLPTM1L IZUMO1 IFT54 TSLIG3C NEK8 NRDE2 TMA7 KCNJ5
GPAA1P2 DPY30 SAXO4 TRAPPC5 TMSB10 MRPS17 ANAPC16 OR7D2 ZDHHC12 PCP2 TPPP3 DYNLRB1 AC073065.3 AC006978.6 CLCF1 ANKRD18A NEIL1 MPLKIP RORC METAP2 CNFN CYP20A1 DENND6B HYKK CWF19L2
TEC DUSP28 GS1-124K5.9 SYNE4 RP1-296G17.3 PSENEN CEP104 ID1 ZNF787 CFAP300 SYF2 SYTL1 NDUFA7 GEMIN6 AP1S3 C15orf40 FBXW10 ZSWIM4 NUGGC KLK11 CEBPZOS FHAD1 SPOUT1 WDR83 HCAR1
DGLUCY GTF3C6 CRIP1 MIEN1 KRT18P68 UBXN11 CYB5A AP000721.4 ASPSCR1 TRIM72 TLCD1 RSRC1 EIF4E2 TRAPPC2 TAF1D STAG3L2 VASH2 MTCO3P21 CDH7 SPPL2B DDX46 GPS2 WHAMM MEIOC MAGI1
HSP90AB4P TLE6 ZSCAN5A RIPPLY3 NSRP1 TUBGCP2 GATD1 SCAMP4 BEST1 PI4KB CHST12 CCDC157 SCX TMPRSS3 SLC22A20P NICN1 SNX22 EMC3 ABCF1 RP11-486A14.1 TCF23 TMEM217 SDF2L1 RHEX SGK3
SRRM1 POLB ADGRD2 HOATZ BBOF1 ZNF528 NMRK1 PSMG3 MTRNR2L4 SPA17 PPP2R3C MYCBPAP H2AC19 HMGB1P8 GPX1 ZMYND10 SPATS1 MT1B RP11-809N15.3 MT1F H2AJ FEM1A NPDC1 HINT3 MMACHC
